Organism: Danio rerio
Source: Gene Ontology annotations
Aspect: biological process
Evidence codes: IBA biological aspect of ancestor

Genes annotated directly (2):
- abhd17c (abhydrolase domain containing 17C, depalmitoylase): involved in, IBA
- abhd17ab (abhydrolase domain containing 17A, depalmitoylase b): involved in, IBA

Further genes annotated to more specific terms (2):
- msnb (moesin b)
- msna (moesin a)

GO term: positive regulation of protein localization to endosome
Any process that activates or increases the frequency, rate or extent of protein localization to endosome.
Identifier: GO:1905668
Synonyms: positive regulation of protein localisation in endosome; positive regulation of protein localization in endosome; up regulation of protein localisation in endosome; up regulation of protein localization in endosome; up regulation of protein localization to endosome; up-regulation of protein localisation in endosome
Parent terms: is a positive regulation of protein localization; is a regulation of protein localization to endosome
Regulates: positively regulates protein localization to endosome
Child terms with annotated genes: positive regulation of protein localization to early endosome (2)
